Organism: Homo sapiens
Source: Harmonizome dataset NURSA Protein Complexes
Set type: protein complex
Association: protein-protein complex associations by identification of protein in complex recovered using IP-MS
Measurement: protein complex by immuno-precipitation followed by mass spectrometry

Genes (118):
- ACTB (actin beta)
- ACTC1 (actin alpha cardiac muscle 1)
- ALDOA (aldolase, fructose-bisphosphate A)
- ALYREF (Aly/REF export factor)
- ARID2 (AT-rich interaction domain 2)
- CACYBP (calcyclin binding protein)
- CCAR1 (cell division cycle and apoptosis regulator 1)
- CDC5L (cell division cycle 5 like)
- CLIP1 (CAP-Gly domain containing linker protein 1)
- CLTC (clathrin heavy chain)
- CPSF6 (cleavage and polyadenylation specific factor 6)
- DBT (dihydrolipoamide branched chain transacylase E2)
- DDB1 (damage specific DNA binding protein 1)
- DDX21 (DExD-box helicase 21)
- DDX50 (DExD-box helicase 50)
- DHX9 (DExH-box helicase 9)
- DKC1 (dyskerin pseudouridine synthase 1)
- DLAT (dihydrolipoamide S-acetyltransferase)
- DLD (dihydrolipoamide dehydrogenase)
- DLST (dihydrolipoamide S-succinyltransferase)
- DNAH5 (dynein axonemal heavy chain 5)
- DSP (desmoplakin)
- EIF4A3 (eukaryotic translation initiation factor 4A3)
- ELOA (elongin A)
- ELOC (elongin C)
- EPRS1 (glutamyl-prolyl-tRNA synthetase 1)
- EXOSC10 (exosome component 10)
- EXOSC8 (exosome component 8)
- FIP1L1 (factor interacting with PAPOLA and CPSF1)
- FLNA (filamin A)
- GAPDH (glyceraldehyde-3-phosphate dehydrogenase)
- GTF2I (general transcription factor IIi)
- H2AC8 (H2A clustered histone 8)
- H2BC10 (H2B clustered histone 10)
- HCFC1 (host cell factor C1)
- HNRNPA1 (heterogeneous nuclear ribonucleoprotein A1)
- HNRNPA3 (heterogeneous nuclear ribonucleoprotein A3)
- HNRNPM (heterogeneous nuclear ribonucleoprotein M)
- HNRNPU (heterogeneous nuclear ribonucleoprotein U)
- HRNR (hornerin)
- HSP90AB1 (heat shock protein 90 alpha family class B member 1)
- HSPA5 (heat shock protein family A (Hsp70) member 5)
- HSPA8 (heat shock protein family A (Hsp70) member 8)
- HSPB1 (heat shock protein family B (small) member 1)
- KARS1 (lysyl-tRNA synthetase 1)
- KIF23 (kinesin family member 23)
- LCN1 (lipocalin 1)
- LMNA (lamin A/C)
- LYZ (lysozyme)
- MAPRE1 (microtubule associated protein RP/EB family member 1)
- MATR3 (matrin 3)
- MDC1 (mediator of DNA damage checkpoint 1)
- MKI67 (marker of proliferation Ki-67)
- MVP (major vault protein)
- NHP2 (NHP2 ribonucleoprotein)
- NIBAN2 (niban apoptosis regulator 2)
- NIP7 (nucleolar pre-rRNA processing protein NIP7)
- NOLC1 (nucleolar and coiled-body phosphoprotein 1)
- NOP10 (NOP10 ribonucleoprotein)
- NOP56 (NOP56 ribonucleoprotein)
- NPM1 (nucleophosmin 1)
- NUCLEOLIN (nucleolin multifunctional protein)
- NUMA1 (nuclear mitotic apparatus protein 1)
- NUP153 (nucleoporin 153)
- OGDH (oxoglutarate dehydrogenase)
- PBRM1 (polybromo 1)
- PCMT1 (protein-L-isoaspartate (D-aspartate) O-methyltransferase)
- PDHB (pyruvate dehydrogenase E1 subunit beta)
- PDHX (pyruvate dehydrogenase complex component X)
- PKM (pyruvate kinase M1/2)
- POLR1C (RNA polymerase I and III subunit C)
- PRDX2 (peroxiredoxin 2)
- PRKDC (protein kinase, DNA-activated, catalytic subunit)
- RAB1B (RAB1B, member RAS oncogene family)
- RBM15 (RNA binding motif protein 15)
- RBM39 (RNA binding motif protein 39)
- RBM4 (RNA binding motif protein 4)
- RFC1 (replication factor C subunit 1)
- RFC3 (replication factor C subunit 3)
- RPL10 (ribosomal protein L10)
- RPL10A (ribosomal protein L10a)
- RPL13 (ribosomal protein L13)
- RPL13A (ribosomal protein L13a)
- RPL15 (ribosomal protein L15)
- RPL18 (ribosomal protein L18)
- RPL21 (ribosomal protein L21)
- RPL27 (ribosomal protein L27)
- RPL4 (ribosomal protein L4)
- RPL8 (ribosomal protein L8)
- RPLP0 (ribosomal protein lateral stalk subunit P0)
- RPLP1 (ribosomal protein lateral stalk subunit P1)
- RPLP2 (ribosomal protein lateral stalk subunit P2)
- RPS13 (ribosomal protein S13)
- RPS15A (ribosomal protein S15a)
- RPS27A (ribosomal protein S27a)
- RUVBL2 (RuvB like AAA ATPase 2)
- SCAF4 (SR-related CTD associated factor 4)
- SHKBP1 (SH3KBP1 binding protein 1)
- SMARCA4 (SWI/SNF related BAF chromatin remodeling complex subunit ATPase 4)
- SMARCC2 (SWI/SNF related BAF chromatin remodeling complex subunit C2)
- SMARCE1 (SWI/SNF related BAF chromatin remodeling complex subunit E1)
- SNRPD2 (small nuclear ribonucleoprotein D2 polypeptide)
- SPTBN1 (spectrin beta, non-erythrocytic 1)
- SRP14 (signal recognition particle 14)
- TARDBP (TAR DNA binding protein)
- TBL3 (transducin beta like 3)
- TCOF1 (treacle ribosome biogenesis factor 1)
- TKT (transketolase)
- TOP1 (DNA topoisomerase I)
- TOP2A (DNA topoisomerase II alpha)
- TOP2B (DNA topoisomerase II beta)
- TRIM21 (tripartite motif containing 21)
- TRIM28 (tripartite motif containing 28)
- TUBA3E (tubulin alpha 3e)
- TUBB (tubulin beta class I)
- TUBB4B (tubulin beta 4B class IVb)
- U2AF1 (U2 small nuclear RNA auxiliary factor 1)
- VIM (vimentin)

Set: BL5515 (FAM129B)
